# PMC4439562 F1

Organism: Homo sapiens
Source: Enrichr library PFOCR Pathways 2023
Set type: genes read from a pathway figure of a published paper
Resource: https://pfocr.wikipathways.org/

Genes (11):
- BCL6 (BCL6 transcription repressor)
- CISH (cytokine inducible SH2 containing protein)
- FOXM1 (forkhead box M1)
- GRB2 (growth factor receptor bound protein 2)
- IRS2 (insulin receptor substrate 2)
- JAK2 (Janus kinase 2)
- PRL (prolactin)
- PRLR (prolactin receptor)
- SH2B1 (SH2B adaptor protein 1)
- TPH1 (tryptophan hydroxylase 1)
- TPH2 (tryptophan hydroxylase 2)

Study: PMC4439562
